Gene set: melanosome assembly
Species: Homo sapiens
Database: Harmonizome dataset GO Biological Process Annotations 2025
Description: The aggregation, arrangement and bonding together of a set of components to form a melanosome, a tissue-specific, membrane-bounded cytoplasmic organelle within which melanin pigments are synthesized and stored. (Gene Ontology, GO_1903232)
Link: http://amigo.geneontology.org/amigo/term/GO:1903232
Set type: biological process
Association: gene-biological process associations from curated gene annotations
Measurement: association by literature curation

Genes (19):
AP1B1, AP3S1, AP1G1, AP1M1, RAB32, HPS6, HPS4, AP1S3, AP1S1, AP3D1, AP3S2, AP3M1, HPS1, AP1S2, RAB38, ABCB6, HPS3, AP3B1, HPS5
